# vulval cell fate commitment (GO:0072325)

Organism: Caenorhabditis elegans
Source: WormEnrichr library Coexpression Predicted GO Biological Process 2018
Set type: genes predicted for the term from their co-expression with genes already linked to it

Genes (200):
gldi-7, efn-2, asd-2, lrp-1, lrch-1, jmjd-3.1, sup-37, alg-1, ttx-1, unc-116, F26A10.2, ZC190.4, unc-73, cst-2, cdh-3, gpb-1, deb-1, epi-1, apl-1, egl-8, sqt-3, ptp-3, eat-17, unc-82, pezo-1,
nhr-3, gck-4, nkb-1, snf-1, crb-1, gbf-1, ark-1, hecd-1, unc-70, atf-2, B0198.3, zoo-1, hpo-11, col-99, sdc-3, nab-1, lgl-1, mca-3, klc-2, aex-3, sel-2, syg-1, ten-1, let-2, epg-5,
syg-2, unc-5, gon-1, acr-8, egl-27, myrf-2, sup-12, cdh-4, lam-2, hst-3.2, uggt-1, phy-2, tax-6, tsp-14, jph-1, ikb-1, cam-1, let-268, jac-1, rbc-1, acy-3, lrp-2, fmi-1, lin-14, smp-1,
R09E10.5, gid-2, lin-59, cbp-1, myo-3, pry-1, nid-1, hmr-1, etr-1, tln-1, let-805, plx-2, hbl-1, aat-3, che-3, set-16, unc-52, sax-7, dep-1, eef-1A.2, F11E6.8, ssl-1, ptrn-1, C14B9.2, sup-26,
uso-1, blmp-1, vab-10, sec-16A.2, zag-1, sma-1, col-76, unc-33, ajm-1, lrk-1, bug-1, set-30, unc-44, tub-2, rig-6, lam-1, acn-1, dgn-1, hgap-2, T04B8.5, egl-15, unc-53, madd-2, daf-8, frm-3,
vps-50, lin-17, gap-2, unc-16, syd-1, bicd-1, syd-2, sfa-1, grh-1, mig-6, ldb-1, magi-1, afd-1, grdn-1, tol-1, par-1, F54D1.6, unc-83, hlb-1, src-1, mig-10, dre-1, egl-10, xrn-1, hda-4,
kpc-1, eps-8, egl-46, nurf-1, sax-3, let-526, uig-1, rrc-1, unc-36, ebax-1, clec-78, mig-15, C24A8.6, exc-7, vab-19, egl-19, apa-2, egl-30, emb-9, unc-40, unc-34, unc-112, chd-3, unc-68, mrck-1,
zfh-2, slo-1, shn-1, vab-1, vab-3, tftc-1, egl-44, rpm-1, toca-1, zfp-1, cfi-1, frm-2, atgp-1, F43B10.1, pac-1, rgl-1, plx-1, spc-1, mrp-1, dys-1, nhl-1, ddr-1, pat-4, dlg-1, sma-9
